RORC (RAR related orphan receptor C)
Homo sapiens, ChIP-Atlas target genes

Method: ChIP-seq peaks within 1 kb of the transcription start site, averaged over public experiments; at most 1,000 genes are listed

Genes ranked by mean peak score (1000):
CDC14C, FBXL7, PEX5L, JAK2, NBPF1, AGTR1, SLC24A2, RGS22, PTPRD, SLC30A8, CMBL, C8orf88, RTN1, FILIP1L, COX8C, CDH6, RSPH10B2, RSPH10B, TOP1MT, FANK1, ZPBP, GRID2IP, CLDN10, CNTNAP3B, PRR23C,
UBE2QL1, PRR23B, MARCHF11, RETREG1, INSL6, IFT38, GLDC, OTOA, PSKH2, GDNF, THOC5, PDE1C, CACNB2, SYBU, PAPOLB, NRSN1, GJA4, PKIA, ADCY2, FAM135B, STK31, STX1B, AMPH, DMRTB1, TRH,
SLC7A14, CMTM2, LRRC38, PRR23A, ARHGAP28, CFAP100, AKAIN1, ATP8A2, LHFPL5, ADAMTS12, ABCB4, NLGN1, SEMA5A, PRR15, PDE4B, NFASC, L1TD1, TUBB8, TMEM74, CLDN11, CARD11, FOXN3, BASP1, SH3GL2, SDR42E2,
PRKAR1B, KCNK10, IL12RB2, CETN1, SYT14, CASR, ADGRL4, PPP1R9A, DPP6, TSPYL5, HOXA2, ICE1, TAL1, ARHGAP39, ANO2, DPYS, DUSP22, STXBP6, CCDC3, IQSEC3, ADGRG4, PDCD6, TP63, TDRD9, ELAVL2,
DAZL, TLCD4, RUNX1T1, ASZ1, AK5, IKZF1, RALYL, ANKRD62, TRIM58, KCNQ3, CNTNAP3, HOXA3, RICTOR, RADIL, CLSTN2, ANKRD18B, HORMAD2, PUS3, DDX25, TAC1, LEPR, PLEKHG4B, TET3, DAB1, CRYGD,
DPEP2, NOVA1, HEYL, TAF7L, NALCN, LAMA1, DLEU7, STXBP5L, COLEC12, SMTN, IRF8, HFM1, GIPC2, MTSS1, ADAMTS16, SERTM1, RGS7, PHF24, MARCHF6, IGSF11, MTMR12, TUBB8B, NACAD, LRRC36, KCTD19,
ECE2, SLX1B, SLX1A, BOLA2, PEAR1, ZFP41, MT1H, KIAA1614, ZNF583, SLC9A3, ELMO1, EPDR1, SHCBP1L, LRFN5, CACNA1E, CFAP90, ODAD2, RNF113B, PLPPR5, MT3, SMOC1, KRTAP2-1, GAL3ST1, CACNA1B, DPEP3,
ANKRD60, TMEM215, FAM228A, NPR3, CR1, FOXL1, SGIP1, CELF2, RFX3, TTBK1, PENK, LDLRAD4, HS3ST4, BOC, ERICH3, TMEM183BP, LIFR, CPLANE1, SLC25A2, WIPF3, IGFBPL1, CHST10, FSTL1, HNF4G, CLEC14A,
ADAMTS18, MAST2, ZNF540, TLE7, RNF182, SLC22A15, ABHD12B, RIMS1, L3MBTL4, SPSB4, CIMAP2, GNAL, XKR7, SGCG, CNMD, DYNLT5, HUS1B, EMID1, DNAH8, MYLK, GPR156, CNTN2, SLC8A1, RAB6B, CHGA,
WDR17, PTX3, MRAS, PREX2, PCSK2, ANKH, AMZ1, MOV10L1, SAXO1, HPCA, GCSAML, EPB41L3, CDH13, SLC35F4, KCNV2, HYCC1, DOK4, JCAD, KRTAP2-4, TBC1D10B, SYN3, RIMS2, NCALD, MYL11, LHFPL3,
FAM217A, TEX56P, PRKCQ, P2RY1, CDYL2, NTNG1, ASPG, LIX1L, COLGALT2, PRSS21, KCNJ10, RAMP3, HOXA4, HECW1, SOX2, ADCYAP1R1, KCNB2, DYRK1B, CHRM3, MIXL1, BOLA2-SMG1P6, DNAH14, HDAC9, BCAN, CRCT1,
SLC35G3, NEGR1, FOXC2, SHISAL2A, LRRC14B, KRT83, GHR, XYLT1, SLCO2A1, ZNF71, PARP15, SRPRB, ICA1, HYAL1, CA7, KIAA2013, SLC35F3, RCSD1, PDZD2, DLK1, GPX7, ANK2, TBPL2, SLC6A3, GOLGA6L7,
EYA1, C14orf39, FAM131A, ZNF148, KHDRBS3, PHACTR3, CSNK2A2, MCF2L, TTPA, RTL1, SLC2A14, RELN, OR10AC1, KCNH1, FLRT2, TDRD6, CHST13, ACOT4, GLIS3, EMILIN2, CALCR, KCNQ5, ATP8B2, OR2L13, WNT2,
DCAF12L1, C14orf132, PTCHD4, CACNG7, HCRTR1, GP9, GNAO1, CNPY1, BAALC, ZNF853, TMEM114, CPVL, CHN2, IGF2BP3, NOX4, AHRR, ADAD2, SHISA9, MAGEA8, BNC2, OPRK1, MNMIP1, PHACTR1, TERB1, EDARADD,
PRKD1, GMNC, CACNA1A, USP42, GCK, TRIM72, RFTN1, SLC6A2, TPP2, MAP3K7CL, ZFP28, TP53INP1, SPTB, SLC6A17, DIRAS2, C1orf94, SPTBN4, ITGA8, GRM5, CDH11, RER1, PTGIR, MORN1, ARMH4, VAMP5,
ITIH5, DLGAP1, ACTN2, KCNA3, SLC12A7, SCTR, GPR75-ASB3, GPR75, C19orf67, RIMKLA, ANKRD53, ADHFE1, CYTH3, APOB, TCF20, MCOLN3, FBXO43, BEND5, TMEM108, SPATA6L, PLPP6, SYNDIG1L, SLC29A4, TMEM179, FOXRED2,
SPACA1, SLITRK3, SLC45A4, BRSK1, APBB1IP, AMER3, TIMP3, KCNH8, RECK, GSDME, GRB10, GPR139, NEFH, FMN2, FIGLA, NDUFB10, ST6GALNAC3, MRPS24, MCHR2, COBL, BHLHA15, SEMA3D, MDGA2, ITPRIPL1, TMEM225B,
ECRG4, BANK1, GPR25, C8orf34, C1QTNF9, TOMM70, PROS1, MMP16, LNP1, CACNG5, ZFP57, OXCT2, DYNLT4, LOC389895, HIC2, SLC8A3, FTMT, FOXR1, DMRT3, VASH2, PTGER3, CNTN5, CNTFR, MEST, CTTNBP2,
HS6ST3, CCDC17, ADAM22, KCNA6, KCP, SDHA, RAB3B, CCDC127, ABCA3, M1AP, PCDH9, PAX5, PRUNE2, APCDD1, ELAPOR2, MMP2, LY6H, HDGFL1, FGF12, PRKCB, JAZF1, CHRDL1, RRAGA, ZFR, SEZ6L,
MORC1, TCF21, GPR137B, NOVA2, LHCGR, JAM3, HLA-DPA1, UNC80, NIBAN1, NADK2, JHY, ZNF385A, MTRR, GPR12, FASTKD3, CAMK2B, TZMP1, NKAIN3, TMEM229A, TCF24, FAM181A, SLC1A1, TDRD12, DGKI, PLD5,
FAM107A, EGFLAM, PRSS41, LINGO2, ZSCAN1, TDRD10, SPAG6, SHE, MPPED1, MEI1, CFAP74, FBXO17, DYNC1I1, ZNF470, SLCO5A1, PGM5, EPHA6, EIF5A2, DNAJC6, ANGPTL2, KRTAP2-3, MATCAP2, SEC14L6, UPP1, PIEZO2,
KAZN, RASSF5, NPHS2, HBZ, DLX6, DENND2A, DAP, KRTAP2-2, PTPRN2, MT1E, KCNS2, FRRS1L, ERG, AMER2, ZNF878, USP10, TRPC1, RYR2, NECAB1, NKD2, FAM110B, TENT4A, SMIM17, COL16A1, STK17A,
SLC5A7, SEMA4D, CHST2, CADM3, ELAVL4, NGB, ZFPM2, SNX10, SHISA7, RBM24, SH3BP5, POTEH, FAM3B, TNFRSF8, DUX4, VAV3, ATP6V0C, THAP3, MLNR, LAT, CPQ, JPH3, CAPN2, C11orf87, PIK3CD,
SPEF2, PCNX2, FGF14, CADM2, GLIPR2, ZNF821, SLC17A7, SNX31, SLAIN1, NAPRT, SLC60A1, LRRC4, GPR135, ADCY1, PCCA, OTULIN, ZNF667, TESK1, PHKA1, AGBL4, CLCN7, ZDHHC22, TTLL8, NXPH1, FAM43B,
ARHGEF7, RCL1, LAMB1, KANK4, FOXE3, NECTIN3, MEIOSIN, FRMPD1, FBXO46, DIP2C, PPP1R16B, CECR2, SYK, FBH1, CRHR2, ATP12A, ANKRD16, TXNRD3, KIF2C, CLPTM1L, KIAA0513, CYP4F22, SULT4A1, FOXD2, ZNF595,
PRR5, MAL, SOHLH2, C3orf70, TRIB1, TMCC2, SCUBE1, NXPH2, NPY4R, CSMD3, SPART, SIX1, CD34, UHRF2, TRPM3, KCNA2, GRIN3A, CEP72, ARPP21, ZNF804B, PGBD1, SLC1A6, SH2D5, SFRP4, PABPC1L2B,
CACNA2D1, ASTN1, FAM78B, TOX3, RAB31, LRRC7, IRX4, HTR2C, CTNNA2, OPCML, CAMTA1, LMTK2, USP6NL, GNG4, CORO1A, COL5A3, OLIG1, RAB1B, SCN11A, SLC7A4, USP13, NPTX2, LPCAT1, GSG1L, FOXL2NB,
FOXL2, NECAB2, BEX2, NKAIN1, LEP, FZD9, PRIMA1, TRIP13, KRT81, DRC11L, DMRT1, BRD9, PDPK1, P3H1, NES, DACT1, SLITRK5, PLEKHO1, GPR101, ENHO, CREB3L1, ZNF471, PTPRF, ZNF799, ZIC1,
ZBTB17, SOX5, RASA2, ECE1, ZEB1, RSPO2, H1-8, GRIA4, PRLR, LHFPL4, WASF3, PABPC4L, KCNH5, HS3ST2, CACNG8, ARHGAP17, HHIP, FBXL13, CCDC136, ARMC10, WDR72, MGAT3, LRRFIP1, FBXO10, CCNE1,
SOX10, OTULINL, ACAN, GYPC, FBXL19, CPXM2, YBX1, TWIST1, PROKR1, FLNC, ZNF536, SERP2, DZIP1L, TSSK3, SLC16A12, PNMA6E, PCP4L1, KANK1, FAM229A, DISC1, CD83, SLC26A5, HOXA13, GJD2, EDN3,
ZSWIM5, TGIF1, EPHX4, COL15A1, SUSD6, NID1, UBE2Q1, STMND1, PABPC1L2A, DTNA, TAFA4, PLCB4, NCAN, MOV10, MEDAG, KL, ZNF443, SYT3, PDE4C, C1GALT1, WDR53, FBXO45, DAAM2, C16orf86, PON1,
MAF, KRT72, ERRFI1, CAP2, TCEAL6, HTR4, PFKP, CIBAR1, ZNF763, TTC28, TCF4, PDE4D, HSF5, EPO, CRACR2A, BEAN1, SPO11, RGS6, PSIP1, MCF2L2, HMGCLL1, GAL3ST3, CPOX, INSL3, TMEM229B,
SNTB1, SIX6, OXGR1, NCAM2, SRD5A1, RAD21, NDN, BMP4, ZNF80, KLF15, CYP2D6, ZNF44, USP29, PDP1, RIC1, KLHL36, NTM, GRM8, GRK3, GDF6, CDX1, USP49, KIF21B, HES2, TAFA5,
BRD10, EPHA8, DPPA5, ZNF385B, ZMIZ2, ZBTB18, SLITRK2, RNF220, LRFN2, GLP1R, EGFL6, DMRT2, CNOT3, CHGB, BEND7, NPAS4, LY6K, GPR143, TCEAL2, SYNE1, DUSP10, LRRTM1, SAP25, KCNF1, ELAPOR1,
CFAP276, FOXL3, CCDC146, BTG4, URGCP-MRPS24, URGCP, AXL, PTPRO, PODN, GRIK3, GLUD2, BEGAIN, PRRG3, KHDRBS2, DSCAML1, GPRIN2, ACOT12, GAN, UBE2R2, TERT, SYN2, SLC26A8, FAM149A, ATMIN, DEUP1,
RAP2A, GRAMD1B, DSCAM, ALX3, MRTFA, RTL5, PLCL2, GPC5, DLGAP3, CYBA, CADM4, XKR4, ESRRB, CTCFL, MRPL36, HEG1, CTAG1B, CTAG1A, MGAT4D, FAM171A1, FAM124A, YPEL3, TF, FOCAD, DHRS4L2,
DHRS4, CACNG2, MFAP2, LIMS2, VASH1, OPRD1, GNAZ, PVALB, LMX1A, ZNF12, PLXNB2, FANCA, ATP13A3, ANKRD30A, ADAM23, ZNF491, PDK4, HS3ST6, COL4A2, COL4A1, ADAMTS8, PCDH8, FAM107B, CALN1, USP12,
TTC7B, SLC15A1, COCH, TRAPPC3, TMEM71, RPH3A, PHF20L1, MAP7D1, KCNK12, CMIP, ABCC4, ZNF607, PLAAT1, IGLON5, SYNC, GRINA, FH, AFF3, TBX20, SALL4, NMD3, LRRC4B, KHDRBS1, KCNB1, GML,
C3orf80, UBXN10, TSSK6, PLA2G2C, IER5, CPT1B, UCP1, RAB7A, ASTN2, TNK2, TBXAS1, SLC24A4, HIPK2, GCFC2, ZNF232, VWDE, USP6, PRKACG, NPR2, MC5R, KLF17, HCN1, ADAMTS5, SYCN, MYH9,
MEOX2, GHSR, GAS6, CNTNAP5, FNDC4, ELFN2, BOD1L2, SBSPON, SMO, PRDM5, MEIOB, GAD2, FBXO32, EID3, BICC1, SETD3, SLC71A1, IRX1, FGF16, DCDC2C, CELSR2, CCNK, PRKG1, METTL9, LRRC25
